GO term: L-asparagine transmembrane transporter activity
Species: Xenopus tropicalis
Database: Gene Ontology annotations
Description: Enables the transfer of L-asparagine from one side of a membrane to the other. L-asparagine is the L-enantiomer of alpha-aminosuccinamic acid.
Identifier: GO:0015182
Parent terms: is a neutral L-amino acid transmembrane transporter activity; is a L-amino acid transmembrane transporter activity
Aspect: molecular function
Evidence codes: IBA biological aspect of ancestor

Genes annotated directly (2):
- slc38a3 (solute carrier family 38 member 3): enables, IBA
- slc38a7 (solute carrier family 38 member 7): enables, IBA
